Organism: Rattus norvegicus
Source: Rat Genome Database disease ontology annotations
Evidence codes: IEP expression pattern; ISO sequence orthology

Genes annotated directly (40):
- Gpx1 (glutathione peroxidase 1): IEP PMID:7861256 | treatment, ISO PMID:24691014
- Echs1 (enoyl-CoA hydratase, short chain 1): ISO from ClinVar PMID:25741868
- Kat5 (lysine acetyltransferase 5): IEP PMID:18723004
- Col17a1 (collagen type XVII alpha 1 chain): ISO from ClinVar PMID:25741868
- Itga2 (integrin subunit alpha 2): ISO PMID:12225391
- Hfe (homeostatic iron regulator): ISO PMID:29194702
- Tnf (tumor necrosis factor): ISO PMID:18716131
- Il6 (interleukin 6): IEP PMID:18808386 | treatment, IEP PMID:31524964
- Hcfc1 (host cell factor C1): ISO from ClinVar PMID:28492532
- Ireb2 (iron responsive element binding protein 2): IEP PMID:10095770; IEP PMID:18549630
- Kras (KRAS proto-oncogene, GTPase): ISO from ClinVar PMID:20147967
- Sod1 (superoxide dismutase 1): ISO from CTD PMID:17057260
- App (amyloid beta precursor protein): IEP PMID:18723004
- C1qa (complement C1q A chain): IEP PMID:18723004
- Tmprss6 (transmembrane serine protease 6): ISO from CTD PMID:18408718
- Slc4a1 (solute carrier family 4 member 1 (Diego blood group)): IEP PMID:1317772
- Mb (myoglobin): IEP PMID:956378
- Slc11a2 (solute carrier family 11 member 2): IEP PMID:17116743; ISO from CTD PMID:17116712
- Gsr (glutathione-disulfide reductase): ISO PMID:25097522
- Mpo (myeloperoxidase): ISO from ClinVar PMID:15108282
- Unc93b1 (unc-93B1 regulator of TLR signaling): ISO from ClinVar PMID:38780621
- Gldc (glycine decarboxylase): ISO from ClinVar
- Cdk13 (cyclin-dependent kinase 13): ISO from ClinVar PMID:25741868
- Fn1 (fibronectin 1): IEP PMID:18723004
- Sox5 (SRY-box transcription factor 5): ISO from ClinVar PMID:25741868
- Tfrc (transferrin receptor): ISO PMID:15104997; ISO from CTD PMID:16733738; ISO PMID:17877204; 1 more
- Hamp (hepcidin antimicrobial peptide): IEP PMID:22457245; ISO PMID:17218383
- Rnu6atac (RNA, U6atac small nuclear): ISO from ClinVar PMID:25741868
- Pon1 (paraoxonase 1): ISO PMID:16684543 | treatment, ISO PMID:26926576
- Lrp2 (LDL receptor related protein 2): ISO from ClinVar PMID:24406863
- Atp7a (ATPase copper transporting alpha): IEP PMID:15637178; ISO PMID:23776592 | severity, ISO PMID:23776592
- F7 (coagulation factor VII): ISO from ClinVar
- Hp (haptoglobin): ISO PMID:647925
- Cst3 (cystatin C): IEP PMID:18723004
- Cryba1 (crystallin, beta A1): ISO from ClinVar PMID:11006214
- Pten (phosphatase and tensin homolog): ISO from ClinVar PMID:21194675
- Crp (C-reactive protein): IEP PMID:19730160
- Tf (transferrin): susceptibility, ISO PMID:11703331
- Gnb2 (G protein subunit beta 2): ISO from ClinVar PMID:25741868
- Pla2g6 (phospholipase A2 group VI): ISO from ClinVar PMID:18414213

Disease: iron deficiency anemia
A microcytic anemia that is characterized by pallor, fatigue, lightheadedness, and weakness and has material basis in low total body iron causing impaired synthesis of red blood cells.
Identifier: DOID:11758
Synonyms: iron deficiency anemias
Parent terms: is a hypochromic microcytic anemia; is a iron metabolism disease; is a nutritional deficiency disease
